Organism: Homo sapiens
Source: Harmonizome dataset ENCODE Transcription Factor Targets (part 3 of 4)
Set type: transcription factor
Association: target gene-transcription factor associations by binding of transcription factor near transcription start site of gene
Measurement: transcription factor DNA-binding by ChIP-seq

Genes, continued:
GRIN1 GRIN2A GRIN2B GRIN2D GRIN3A GRIN3B GRINA GRIP2 GRIPAP1 GRK1 GRK2 GRK3 GRK4 GRK5 GRK6 GRK7 GRM1 GRM2 GRM3 GRM4 GRM5 GRM6 GRM7 GRM8 GRN
GRP GRPEL1 GRPEL2 GRPR GRSF1 GRTP1 GRWD1 GSAP GSC GSC2 GSDMD GSDME GSE1 GSG1L GSK3A GSK3B GSN GSPT1 GSPT2 GSR GSS GSTA4 GSTCD GSTK1 GSTM1
GSTM2 GSTM2P1 GSTM3 GSTM4 GSTM5 GSTO1 GSTO2 GSTP1 GSTT1 GSTZ1 GSX1 GSX2 GTF2A1 GTF2A2 GTF2B GTF2E1 GTF2E2 GTF2F1 GTF2F2 GTF2H1 GTF2H2C GTF2H2C_2 GTF2H3 GTF2H5 GTF2I
GTF2IRD1 GTF2IRD2 GTF2IRD2B GTF3A GTF3C1 GTF3C2 GTF3C3 GTF3C4 GTF3C5 GTF3C6 GTPBP1 GTPBP10 GTPBP2 GTPBP3 GTPBP4 GTPBP6 GTPBP8 GTSE1 GTSE1-DT GTSF1 GUCA1A GUCA1B GUCA2A GUCA2B GUCD1
GUCY1A1 GUCY1A2 GUCY1B1 GUCY1B2 GUCY2D GUCY2EP GUF1 GUK1 GULP1 GUSB GUSBP1 GUSBP11 GUSBP2 GUSBP4 GUSBP5 GXYLT1 GXYLT2 GYG1 GYG2 GYG2P1 GYPA GYPC GYS1 GZF1 GZMB
GZMH GZMM H1-0 H1-1 H1-10 H1-10-AS1 H1-2 H1-3 H1-4 H1-5 H1-6 H19 H2AC1 H2AC11 H2AC12 H2AC13 H2AC14 H2AC15 H2AC16 H2AC17 H2AC18 H2AC19 H2AC20 H2AC21 H2AC25
H2AC4 H2AC6 H2AC7 H2AC8 H2AJ H2AX H2AZ1 H2AZ2 H2BC1 H2BC10 H2BC11 H2BC12 H2BC13 H2BC14 H2BC15 H2BC17 H2BC18 H2BC20P H2BC21 H2BC26 H2BC3 H2BC4 H2BC5 H2BC6 H2BC7
H2BC8 H2BC9 H2BW1 H3-3A H3-3B H3-4 H3C1 H3C10 H3C11 H3C12 H3C13 H3C2 H3C3 H3C4 H3C6 H3C7 H3C8 H3P6 H4C1 H4C11 H4C12 H4C13 H4C16 H4C2 H4C3
H4C4 H4C5 H4C6 H4C7 H4C8 H4C9 H6PD HAAO HABP4 HACD1 HACD2 HACD3 HACD4 HACE1 HACL1 HACL2 HADH HADHA HADHB HAGH HAGHL HAMP HAND1 HAP1 HAPLN1
HAPLN2 HAPLN3 HAPLN4 HAPSTR1 HAR1A HAR1B HARBI1 HARS1 HARS2 HAS1 HAS2 HAS2-AS1 HAS3 HASPIN HAT1 HAUS1 HAUS2 HAUS3 HAUS4 HAUS5 HAUS6 HAUS7 HAUS8 HAX1 HBA1
HBA2 HBB HBBP1 HBD HBE1 HBEGF HBG1 HBG2 HBM HBP1 HBQ1 HBS1L HBZ HCAR1 HCCS HCFC1 HCFC2 HCG11 HCG18 HCG25 HCG26 HCG4 HCK HCLS1 HCN1
HCN2 HCN3 HCN4 HCRT HCRTR2 HCST HDAC1 HDAC10 HDAC11 HDAC2 HDAC3 HDAC4 HDAC5 HDAC6 HDAC7 HDAC8 HDAC9 HDDC2 HDDC3 HDGFL2 HDGFL3 HDHD2 HDHD3 HDHD5 HDHD5-AS1
HDIP1 HDLBP HDX HEATR1 HEATR3 HEATR5A HEATR5B HEATR6 HEBP1 HEBP2 HECA HECTD1 HECTD2 HECTD3 HECTD4 HECW1 HECW2 HEG1 HELB HELLS HELQ HELT HELZ HELZ2 HEMK1
HEMK2 HENMT1 HEPACAM2 HEPH HERC1 HERC2 HERC2P2 HERC3 HERC4 HERC5 HERC6 HERPUD1 HERPUD2 HES1 HES2 HES3 HES4 HES5 HES6 HES7 HESX1 HEXA HEXA-AS1 HEXB HEXD
HEXIM1 HEXIM2 HEY1 HEY2 HEYL HFE HFM1 HGFAC HGS HGSNAT HHAT HHATL HHEX HHIP HHIPL1 HHIPL2 HIBADH HIBCH HIC1 HID1 HIF1A HIF1A-AS2 HIF1AN HIF3A HIGD1A
HIGD1B HIGD1C HIGD2A HIGD2B HIKESHI HILPDA HINFP HINT1 HINT2 HINT3 HIP1 HIP1R HIPK1 HIPK2 HIPK3 HIPK4 HIRA HIRIP3 HIVEP1 HIVEP2 HIVEP3 HJURP HJV HK2 HKDC1
HLA-DPB2 HLA-DRB5 HLA-E HLA-H HLA-L HLCS HLF HLTF HLX HM13 HMBOX1 HMBS HMCES HMCN1 HMG20A HMG20B HMGA1 HMGA2 HMGB1 HMGB2 HMGB3 HMGCL HMGCLL1 HMGCR HMGCS1
HMGCS2 HMGN1 HMGN2 HMGN2P46 HMGN3 HMGN4 HMGN5 HMGXB3 HMGXB4 HMMR HMOX1 HMOX2 HMSD HMX3 HNF1A HNF1A-AS1 HNF1B HNF4A HNMT HNRNPA0 HNRNPA1 HNRNPA1L2 HNRNPA1P10 HNRNPA2B1 HNRNPA3
HNRNPAB HNRNPC HNRNPD HNRNPDL HNRNPF HNRNPH1 HNRNPH2 HNRNPH3 HNRNPK HNRNPKP3 HNRNPL HNRNPLL HNRNPM HNRNPR HNRNPU HNRNPUL1 HNRNPUL2 HNRNPUL2-BSCL2 HOATZ HOMER1 HOMER2 HOMER3 HOMEZ HOOK1 HOOK2
HOOK3 HOPX HORMAD2 HOTAIR HOXA10 HOXA10-HOXA9 HOXA2 HOXA4 HOXA7 HOXA9 HOXB13 HOXB2 HOXB4 HOXB5 HOXB6 HOXB7 HOXB8 HOXB9 HOXC10 HOXC12 HOXC13 HOXC4 HOXC5 HOXC6 HOXC8
HOXC9 HOXD1 HOXD10 HOXD11 HOXD12 HOXD13 HOXD3 HOXD4 HOXD8 HOXD9 HP1BP3 HPCA HPCAL1 HPCAL4 HPD HPDL HPF1 HPGD HPGDS HPN HPRT1 HPS1 HPS3 HPS4 HPS5
HPS6 HPSE HPSE2 HPVC1 HPX HR HRAS HRC HRCT1 HRG HRH2 HRH3 HRK HROB HS1BP3 HS2ST1 HS3ST1 HS3ST2 HS3ST3A1 HS3ST3B1 HS3ST4 HS3ST6 HS6ST1 HS6ST2 HS6ST3
HSBP1 HSBP1L1 HSCB HSD11B1L HSD11B2 HSD17B1 HSD17B10 HSD17B11 HSD17B12 HSD17B13 HSD17B14 HSD17B2 HSD17B3 HSD17B4 HSD17B7 HSD17B7P2 HSD3B1 HSD3B7 HSD3BP4 HSD52 HSDL1 HSDL2 HSF1 HSF2 HSF2BP
HSF4 HSFY1P1 HSP90AA1 HSP90AA4P HSP90AB1 HSP90AB2P HSP90AB4P HSP90B1 HSP90B3P HSPA12A HSPA12B HSPA13 HSPA14 HSPA1L HSPA2 HSPA4 HSPA4L HSPA5 HSPA6 HSPA7 HSPA8 HSPA9 HSPB1 HSPB2 HSPB2-C11orf52
HSPB3 HSPB6 HSPB7 HSPB8 HSPB9 HSPBAP1 HSPBP1 HSPD1 HSPE1 HSPE1-MOB4 HSPG2 HSPH1 HTATIP2 HTATSF1 HTR1A HTR1B HTR1D HTR1E HTR2C HTR3A HTR3B HTR3E HTR5A HTR6 HTR7
HTR7P1 HTRA1 HTRA2 HTRA4 HTT HTT-AS HULC HUNK HUS1 HUS1B HUWE1 HVCN1 HYAL2 HYAL3 HYCC1 HYCC2 HYDIN HYI HYKK HYMAI HYOU1 HYPK IAH1 IARS1 IARS2
IBA57 IBTK ICA1 ICA1L ICAM1 ICAM2 ICAM3 ICAM5 ICE1 ICE2 ICMT ICOSLG ID1 ID3 ID4 IDE IDH1 IDH2 IDH3A IDH3B IDH3G IDI1 IDI2 IDI2-AS1 IDNK
IDO2 IDS IDUA IER3 IER3IP1 IER5 IER5L IFFO1 IFFO2 IFI27 IFI27L1 IFI27L2 IFI30 IFI35 IFI6 IFIH1 IFIT1 IFIT1B IFIT2 IFIT3 IFIT5 IFITM1 IFITM2 IFITM3 IFITM5
IFNA13 IFNA2 IFNAR1 IFNAR2 IFNB1 IFNGR1 IFNGR2 IFNLR1 IFRD1 IFRD2 IFT122 IFT140 IFT172 IFT20 IFT22 IFT25 IFT27 IFT38 IFT43 IFT46 IFT52 IFT57 IFT74 IFT80 IFT81
IFT88 IFTAP IGBP1 IGDCC3 IGDCC4 IGF1 IGF1R IGF2-AS IGF2BP1 IGF2BP2 IGF2BP2-AS1 IGF2BP3 IGF2R IGFBP1 IGFBP2 IGFBP3 IGFBP4 IGFBP5 IGFBP6 IGFBP7 IGFBPL1 IGFLR1 IGFN1 IGHMBP2 IGIP
IGLL1 IGLL5 IGLON5 IGSF1 IGSF21 IGSF22 IGSF3 IGSF8 IGSF9 IGSF9B IHH IHO1 IK IKBIP IKBKB IKBKE IKZF1 IKZF2 IKZF3 IKZF4 IKZF5 IL10 IL10RA IL10RB IL11
IL11RA IL12A IL12B IL12RB1 IL12RB2 IL13 IL13RA1 IL13RA2 IL15 IL15RA IL16 IL17C IL17D IL17RA IL17RB IL17RC IL17RD IL17RE IL17REL IL18 IL19 IL1A IL1B IL1R1 IL1R2
IL1RAP IL1RAPL1 IL1RAPL2 IL1RN IL2 IL20 IL20RA IL21 IL22RA2 IL23A IL23R IL25 IL27 IL27RA IL2RB IL2RG IL3 IL31 IL32 IL34 IL36R IL3RA IL40 IL4I1 IL4R
IL5 IL5RA IL6 IL6R IL6ST IL7 IL7R IL9 IL9R ILDR1 ILDR2 ILF2 ILF3 ILK ILKAP ILRUN IMMP1L IMMP2L IMMT IMP3 IMP4 IMPA1 IMPA2 IMPACT IMPDH1
IMPDH2 INA INAFM1 INAVA INCA1 INCENP INF2 ING1 ING2 ING3 ING4 ING5 INHA INHBA INHBE INIP INKA1 INKA2 INMT INMT-MINDY4 INO80 INO80B INO80B-WBP1 INO80C INO80D
INO80E INPP1 INPP4A INPP4B INPP5A INPP5B INPP5D INPP5E INPP5F INPP5J INPP5K INPPL1 INSIG1 INSIG2 INSL6 INSM1 INSM2 INSR INSRR INSYN1 INSYN2A INSYN2B INTS1 INTS10 INTS11
INTS12 INTS13 INTS15 INTS2 INTS3 INTS4 INTS4P1 INTS4P2 INTS5 INTS6 INTS6L INTS7 INTS8 INTS9 INTU INVS IP6K1 IP6K2 IPMK IPO11 IPO13 IPO4 IPO5 IPO7 IPO8
IPO9 IPPK IQCB1 IQCC IQCE IQCF2 IQCF5 IQCH IQCJ IQCJ-SCHIP1 IQCK IQCN IQGAP1 IQGAP2 IQGAP3 IQSEC1 IQSEC2 IQSEC3 IQUB IRAG1-AS1 IRAG2 IRAK1 IRAK1BP1 IRAK2 IRAK3
IRAK4 IREB2 IRF1 IRF2 IRF2BP1 IRF2BP2 IRF2BPL IRF3 IRF4 IRF5 IRF6 IRF7 IRF8 IRF9 IRGM IRGQ IRS1 IRS2 IRS4 IRX1 IRX3 IRX4 IRX5 IRX6 ISCA1
ISCA2 ISCU ISG15 ISG20 ISG20L2 ISL1 ISL2 ISLR ISLR2 ISM1 ISM2 ISOC1 ISOC2 IST1 ISX ISY1 ISY1-RAB43 ISYNA1 ITCH ITFG1 ITFG2 ITGA1 ITGA10 ITGA11 ITGA2
ITGA2B ITGA3 ITGA4 ITGA5 ITGA6 ITGA7 ITGA8 ITGA9 ITGAE ITGAV ITGAX ITGB1 ITGB1BP1 ITGB1BP2 ITGB2 ITGB3 ITGB3BP ITGB4 ITGB5 ITGB7 ITGB8 ITGBL1 ITIH1 ITIH3 ITIH4
ITIH5 ITLN1 ITLN2 ITM2A ITM2B ITM2C ITPA ITPK1 ITPK1-AS1 ITPKA ITPKC ITPR1 ITPR2 ITPR3 ITPRIP ITPRIPL1 ITPRIPL2 ITSN1 ITSN2 IVD IVNS1ABP IWS1 IYD IZUMO1 IZUMO1R
IZUMO2 IZUMO4 JADE1 JADE2 JADE3 JAG1 JAG2 JAGN1 JAK1 JAK2 JAK3 JAKMIP2 JAM2 JAM3 JAML JARID2 JAZF1 JAZF1-AS1 JCAD JDP2 JHY JKAMP JMJD1C JMJD4 JMJD6
JMJD7 JMJD7-PLA2G4B JMY JOSD1 JOSD2 JPH1 JPH2 JPH3 JPH4 JPT1 JPT2 JPX JRK JRKL JTB JUN JUNB JUND JUP KAAG1 KALRN KANK1 KANK2 KANK3 KANK4
KANSL1L KANSL2 KANSL3 KARS1 KASH5 KAT2A KAT2B KAT5 KAT6A KAT6B KAT7 KAT8 KATNA1 KATNAL1 KATNAL2 KATNB1 KATNBL1 KATNIP KAZALD1 KAZN KBTBD11 KBTBD13 KBTBD2 KBTBD3 KBTBD4
KBTBD6 KBTBD7 KBTBD8 KCMF1 KCNA1 KCNA3 KCNA4 KCNA5 KCNA6 KCNA7 KCNAB2 KCNAB3 KCNB1 KCNB2 KCNC1 KCNC2 KCNC3 KCNC4 KCND1 KCND2 KCND3 KCNE1 KCNE2 KCNE3 KCNE4
KCNE5 KCNF1 KCNG1 KCNG3 KCNG4 KCNH1 KCNH2 KCNH4 KCNH5 KCNH6 KCNH7 KCNH8 KCNIP2 KCNIP3 KCNIP4 KCNJ1 KCNJ10 KCNJ11 KCNJ12 KCNJ13 KCNJ15 KCNJ16 KCNJ18 KCNJ2 KCNJ3
KCNJ4 KCNJ5 KCNJ6 KCNJ8 KCNJ9 KCNK1 KCNK10 KCNK12 KCNK13 KCNK15 KCNK16 KCNK17 KCNK18 KCNK3 KCNK4 KCNK5 KCNK6 KCNK7 KCNK9 KCNMA1 KCNMB1 KCNMB2 KCNMB3 KCNMB4 KCNN1
KCNN2 KCNN3 KCNN4 KCNQ1DN KCNQ1OT1 KCNQ2 KCNQ3 KCNQ4 KCNQ5 KCNRG KCNS1 KCNS2 KCNS3 KCNT1 KCNT2 KCNV1 KCNV2 KCP KCTD1 KCTD10 KCTD11 KCTD12 KCTD13 KCTD14 KCTD15
KCTD16 KCTD18 KCTD19 KCTD2 KCTD20 KCTD21 KCTD3 KCTD4 KCTD5 KCTD6 KCTD7 KCTD8 KCTD9 KDELR1 KDELR2 KDELR3 KDF1 KDM1A KDM1B KDM2A KDM2B KDM3A KDM3B KDM4A KDM4B
KDM4C KDM4D KDM5A KDM5B KDM5C KDM5D KDM6A KDM6B KDM7A KDM8 KDR KDSR KEAP1 KGD4 KHDC1 KHDC1L KHDC4 KHDRBS1 KHDRBS2 KHDRBS3 KHNYN KHSRP KIAA0040 KIAA0232 KIAA0319
KIAA0319L KIAA0408 KIAA0586 KIAA0753 KIAA0825 KIAA0930 KIAA1143 KIAA1191 KIAA1210 KIAA1217 KIAA1328 KIAA1549 KIAA1586 KIAA1614 KIAA1671 KIAA1755 KIAA1958 KIAA2013 KICS2 KIDINS220 KIF11 KIF12 KIF13A KIF13B KIF14
KIF15 KIF16B KIF17 KIF18A KIF18B KIF19 KIF1A KIF1B KIF1C KIF20A KIF20B KIF21A KIF21B KIF22 KIF23 KIF24 KIF25 KIF26A KIF26B KIF27 KIF2A KIF2B KIF2C KIF3A KIF3B
KIF3C KIF4A KIF4B KIF5A KIF5B KIF5C KIF6 KIF7 KIF9 KIFAP3 KIFBP KIFC2 KIFC3 KIN KIR3DX1 KIRREL1 KIRREL2 KIRREL3 KIRREL3-AS3 KISS1 KISS1R KIT KITLG KIZ KL
KLC1 KLC2 KLC3 KLC4 KLF1 KLF10 KLF11 KLF12 KLF13 KLF14 KLF15 KLF16 KLF2 KLF3 KLF4 KLF5 KLF6 KLF7 KLF8 KLF9 KLHDC1 KLHDC10 KLHDC2 KLHDC3 KLHDC4
KLHDC7A KLHDC7B KLHDC8B KLHL1 KLHL10 KLHL11 KLHL12 KLHL13 KLHL14 KLHL15 KLHL17 KLHL18 KLHL2 KLHL20 KLHL21 KLHL22 KLHL23 KLHL24 KLHL25 KLHL26 KLHL27 KLHL28 KLHL29 KLHL3 KLHL30
KLHL31 KLHL32 KLHL33 KLHL34 KLHL35 KLHL36 KLHL38 KLHL4 KLHL40 KLHL41 KLHL42 KLHL5 KLHL6 KLHL7 KLHL8 KLHL9 KLK1 KLK10 KLK13 KLK14 KLK15 KLK2 KLK3 KLK4 KLK5
KLK6 KLK7 KLK8 KLK9 KLKB1 KLKP1 KLLN KLRC4 KLRC4-KLRK1 KLRF2 KLRG2 KMO KMT2A KMT2C KMT2D KMT2E KNCN KNDC1 KNL1 KNOP1 KNSTRN KNTC1 KPNA1 KPNA2 KPNA3
KPNA4 KPNA5 KPNA6 KPNB1 KPTN KRABD1 KRABD4 KRAS KRCC1 KREMEN1 KRI1 KRIT1 KRR1 KRT10 KRT13 KRT17 KRT18 KRT18P55 KRT19 KRT19P2 KRT222 KRT23 KRT36 KRT5 KRT7
KRT71 KRT76 KRT78 KRT79 KRT8 KRT80 KRT82 KRT86 KRTAP10-1 KRTAP10-10 KRTAP10-11 KRTAP10-12 KRTAP10-2 KRTAP10-3 KRTAP10-4 KRTAP10-5 KRTAP10-6 KRTAP10-7 KRTAP10-8 KRTAP10-9 KRTAP11-1 KRTAP12-1 KRTAP12-2 KRTAP12-3 KRTAP12-4
KRTAP13-1 KRTAP13-2 KRTAP13-3 KRTAP13-4 KRTAP16-1 KRTAP17-1 KRTAP19-3 KRTAP20-4 KRTAP3-2 KRTAP5-10 KRTAP5-2 KRTAP5-3 KRTAP5-4 KRTAP5-5 KRTAP5-6 KRTAP5-9 KRTAP6-1 KRTCAP2 KRTCAP3 KSR1 KSR2 KTI12 KTN1 KTN1-AS1 KXD1
KY KYAT1 KYAT3 L1CAM L1TD1 L2HGDH L3HYPDH L3MBTL1 L3MBTL2 L3MBTL3 L3MBTL4 LACC1 LACTB LACTB2 LAD1 LAG3 LAGE3 LALBA LAMA1 LAMA2 LAMA3 LAMA4 LAMA5 LAMB1 LAMB2
LAMB3 LAMC1 LAMC2 LAMC3 LAMP1 LAMP2 LAMP3 LAMP5 LAMTOR1 LAMTOR2 LAMTOR3 LAMTOR4 LAMTOR5 LANCL1 LANCL2 LANCL3 LAP3 LAPTM4A LAPTM4B LARGE2 LARP1 LARP1B LARP4 LARP6 LARP7
LARS1 LARS2 LAS1L LASP1 LATS1 LATS2 LAX1 LAYN LBH LBR LBX1 LBX2 LCA5 LCA5L LCAT LCK LCLAT1 LCMT1 LCMT2 LCN1 LCN10 LCN15 LCN2 LCN8 LCN9
LCNL1 LCOR LCORL LCP1 LCP2 LCTL LDAH LDB2 LDB3 LDHA LDHAL6A LDHB LDHC LDLR LDLRAD1 LDLRAD2 LDLRAD3 LDLRAD4 LDLRAP1 LDOC1 LEAP2 LEF1 LEFTY1 LEFTY2 LEKR1
LEMD2 LEMD3 LENG1 LENG8 LENG9 LEO1 LEPR LEPROT LEPROTL1 LETM1 LETM2 LETMD1 LFNG LGALS1 LGALS12 LGALS2 LGALS3 LGALS3BP LGALS7B LGALS8-AS1 LGALS9 LGALSL LGI1 LGI2 LGI3
LGI4 LGMN LGR4 LGR5 LGR6 LHB LHCGR LHFPL1 LHFPL2 LHFPL3 LHFPL4 LHFPL5 LHFPL6 LHPP LHX1 LHX2 LHX3 LHX4 LHX5 LHX6 LHX8 LHX9 LIAS LIAT1 LIF
LIFR LIG1 LIG3 LIG4 LILRA2 LIMA1 LIMCH1 LIMD1 LIMD2 LIME1 LIMK1 LIMK2 LIMS1 LIMS2 LIN28A LIN28B LIN37 LIN52 LIN54 LIN7A LIN7B LIN7C LIN9 LINC00028 LINC00052
LINC00092 LINC00102 LINC00111 LINC00115 LINC00159 LINC00161 LINC00163 LINC00173 LINC00200 LINC00207 LINC00208 LINC00221 LINC00229 LINC00235 LINC00239 LINC00240 LINC00244 LINC00261 LINC00265 LINC00293 LINC00304 LINC00307 LINC00309 LINC00310 LINC00311
LINC00313 LINC00319 LINC00323 LINC00324 LINC00327 LINC00336 LINC00339 LINC00460 LINC00466 LINC00467 LINC00471 LINC00472 LINC00473 LINC00474 LINC00475 LINC00479 LINC00482 LINC00485 LINC00487 LINC00520 LINC00525 LINC00526 LINC00574 LINC00575 LINC00589
LINC00593 LINC00596 LINC00612 LINC00652 LINC00685 LINC00696 LINC00852 LINC00862 LINC01011 LINC01148 LINC01194 LINC01465 LINC01547 LINC01548 LINC01549 LINC01550 LINC01551 LINC01555 LINC01558 LINC01565 LINC01587 LINC01588 LINC01600 LINC01618 LINC01621
LINC01816 LINC02210 LINC02249 LINC02381 LINC02693 LINC02694 LINC02716 LINC02870 LINC02872 LINC02878 LINC02897 LINC02902 LINC02908 LINC02909 LINC02913 LINC03033 LINC03040 LINC03042 LINGO1 LINGO3 LINGO4 LINS1 LIPA LIPC LIPG
LIPH LIPM LIPT1 LIPT2 LITAF LIX1L LLGL1 LLGL2 LLPH LMAN1 LMAN2 LMAN2L LMBR1 LMBR1L LMBRD1 LMBRD2 LMCD1 LMF1 LMF2 LMLN LMNA LMNB1 LMNB2 LMNTD2 LMO1
LMO2 LMO4 LMOD1 LMTK1 LMTK2 LMTK3 LMX1A LNP1 LNPEP LNPK LNX1 LNX2 LOC100126784 LOC100128076 LOC100128164 LOC100128176 LOC100128239 LOC100128288 LOC100128398 LOC100128531 LOC100128593 LOC100128682 LOC100129027 LOC100129034 LOC100129083
LOC100129316 LOC100129361 LOC100129518 LOC100129520 LOC100129534 LOC100129550 LOC100129617 LOC100129620 LOC100129917 LOC100129924 LOC100129931 LOC100130093 LOC100130238 LOC100130298 LOC100130357 LOC100130451 LOC100130691 LOC100130700 LOC100130705 LOC100130872 LOC100130880 LOC100130899 LOC100130950 LOC100130987 LOC100130992
LOC100131289 LOC100131347 LOC100131496 LOC100131564 LOC100131635 LOC100131655 LOC100131691 LOC100132077 LOC100132111 LOC100132352 LOC100132356 LOC100132781 LOC100132891 LOC100133091 LOC100133286 LOC100133315 LOC100133461 LOC100134368 LOC100190940 LOC100192426 LOC100240735 LOC100268168 LOC100270746 LOC100270804 LOC100271832
LOC100272217 LOC100287015 LOC100287036 LOC100287042 LOC100287944 LOC100288069 LOC100288181 LOC100288748 LOC100288814 LOC100288842 LOC100288846 LOC100288911 LOC100288974 LOC100289230 LOC100289361 LOC100289495 LOC100289511 LOC100289561 LOC100289656 LOC100294362 LOC100335030 LOC100379224 LOC100499484 LOC100499489 LOC100505478
LOC100505549 LOC100505622 LOC100505658 LOC100505666 LOC100505715 LOC100505716 LOC100505795 LOC100505978 LOC100506023 LOC100506083 LOC100506085 LOC100506122 LOC100506178 LOC100506207 LOC100506314 LOC100506321 LOC100506368 LOC100506384 LOC100506469 LOC100506472 LOC100506548 LOC100506585 LOC100506688 LOC100506713 LOC100506730
LOC100506746 LOC100506801 LOC100506804 LOC100506844 LOC100506990 LOC100507053 LOC100507140 LOC100507156 LOC100507194 LOC100507217 LOC100507250 LOC100507346 LOC100507351 LOC100507373 LOC100507377 LOC100507389 LOC100507391 LOC100507462 LOC100507472 LOC100507501 LOC100507537 LOC100507557 LOC100507564 LOC100507577 LOC100507600
LOC100507634 LOC100507651 LOC100533997 LOC100630918 LOC100630923 LOC100652768 LOC100652770 LOC113230 LOC143666 LOC145474 LOC145783 LOC145845 LOC146513 LOC148413 LOC148696 LOC148709 LOC150776 LOC151174 LOC151484 LOC152225 LOC153684 LOC154761 LOC154872 LOC155060 LOC157273
LOC158435 LOC200726 LOC202181 LOC220729 LOC221122 LOC253044 LOC253573 LOC257396 LOC283194 LOC283299 LOC283335 LOC283683 LOC283693 LOC283710 LOC283731 LOC283856 LOC283914 LOC283922 LOC284023 LOC284080 LOC284395 LOC284648 LOC284788 LOC284798 LOC284837
LOC284865 LOC284933 LOC284950 LOC285000 LOC285074 LOC285626 LOC285740 LOC285768 LOC285847 LOC286059 LOC286114 LOC286189 LOC286190 LOC286238 LOC286367 LOC286370 LOC338963 LOC339529 LOC339568 LOC339593 LOC339666 LOC339803 LOC339807 LOC339874 LOC339975
LOC340107 LOC340113 LOC344967 LOC374443 LOC375196 LOC388553 LOC388942 LOC389033 LOC389247 LOC389332 LOC389705 LOC389765 LOC389906 LOC391322 LOC392196 LOC392232 LOC392364 LOC399715 LOC399815 LOC400548 LOC400620 LOC400655 LOC400685 LOC400927 LOC400940
LOC401052 LOC401127 LOC401134 LOC401463 LOC407835 LOC439994 LOC440028 LOC440117 LOC440173 LOC440434 LOC440461 LOC440600 LOC440700 LOC441204 LOC441242 LOC441601 LOC441666 LOC442497 LOC554206 LOC554223 LOC574538 LOC641746 LOC642236 LOC642361 LOC642846
LOC642852 LOC643201 LOC643339 LOC643387 LOC643441 LOC643542 LOC643770 LOC643923 LOC644145 LOC644172 LOC644189 LOC644554 LOC644656 LOC644838 LOC644961 LOC645166 LOC645434 LOC645513 LOC646214 LOC646471 LOC646626 LOC646762 LOC646862 LOC646903 LOC646938
LOC646999 LOC647323 LOC648691 LOC648987 LOC652276 LOC653486 LOC653653 LOC653712 LOC654342 LOC727710 LOC727896 LOC728024 LOC728084 LOC728175 LOC728323 LOC728392 LOC728613 LOC728730 LOC728739 LOC728752 LOC728819 LOC729506 LOC729603 LOC729609 LOC729911
LOC729966 LOC729970 LOC730101 LOC730102 LOC731424 LOC81691 LOC90834 LOC93432 LOC93622 LOH12CR2 LONP1 LONP2 LONRF1 LONRF2 LONRF3 LORICRIN LOX LOXHD1 LOXL1 LOXL2 LOXL3 LOXL4 LPA LPAL2 LPAR1
LPAR2 LPAR3 LPAR4 LPAR5 LPCAT1 LPCAT2 LPCAT3 LPCAT4 LPGAT1 LPIN1 LPIN2 LPIN3 LPL LPP LPP-AS2 LPXN LRAT LRATD1 LRATD2 LRBA LRCH1 LRCH2 LRCH3 LRCH4 LRFN2
LRFN3 LRFN4 LRFN5 LRG1 LRGUK LRIF1 LRIG1 LRIG2 LRIG3 LRIT1 LRIT2 LRMDA LRP1 LRP10 LRP11 LRP12 LRP1B LRP2 LRP2BP LRP3 LRP4 LRP5 LRP5L LRP6 LRP8
LRPAP1 LRPPRC LRR1 LRRC1 LRRC10 LRRC10B LRRC14 LRRC14B LRRC2 LRRC20 LRRC23 LRRC24 LRRC25 LRRC26 LRRC27 LRRC28 LRRC3 LRRC31 LRRC32 LRRC34 LRRC36 LRRC37A3 LRRC37BP1 LRRC38 LRRC3B
LRRC3C LRRC4 LRRC40 LRRC41 LRRC42 LRRC43 LRRC45 LRRC46 LRRC47 LRRC49 LRRC4B LRRC4C LRRC52 LRRC55 LRRC56 LRRC57 LRRC58 LRRC59 LRRC61 LRRC71 LRRC73 LRRC75A LRRC75B LRRC8A LRRC8B
LRRC8C LRRC8C-DT LRRC8D LRRC8E LRRCC1 LRRFIP1 LRRFIP2 LRRIQ1 LRRIQ3 LRRIQ4 LRRK1 LRRK2 LRRN1 LRRN2 LRRN4 LRRN4CL LRRTM1 LRRTM2 LRRTM3 LRRTM4 LRSAM1 LRTM2 LRTOMT LRWD1 LSAMP
LSG1 LSM1 LSM10 LSM11 LSM12 LSM14A LSM14B LSM3 LSM4 LSM5 LSM6 LSM7 LSMEM1 LSP1 LSR LSS LTA4H LTAP1 LTB4R LTB4R2 LTBP1 LTBP2 LTBP3 LTBP4 LTBR
LTC4S LTF LTK LTN1 LTO1 LTV1 LUC7L LUC7L2 LUC7L3 LURAP1 LURAP1L LUZP1 LUZP2 LUZP6 LVRN LXN LY6E LY6E-DT LY6G6C LY6H LY6K LY6S-AS1 LY75 LY75-CD302 LY96
LYAR LYL1 LYN LYNX1 LYPD1 LYPD2 LYPD3 LYPD4 LYPD5 LYPD6 LYPD6B LYPLA1 LYPLA2 LYPLAL1 LYRM1 LYRM2 LYRM4 LYRM7 LYRM9 LYSMD1 LYSMD2 LYSMD3 LYSMD4 LYST LYVE1
LYZ LYZL2 LYZL6 LZIC LZTFL1 LZTR1 LZTS2 LZTS3 M1AP M6PR MAB21L1 MAB21L2 MAB21L3 MAB21L4 MACC1 MACF1 MACIR MACROD1 MACROD2 MACROH2A1 MACROH2A2 MAD1L1 MAD2L1 MAD2L1BP MAD2L2
MADCAM1 MADD MAEA MAF MAF1 MAFA MAFB MAFF MAFG MAFG-AS1 MAFK MAG MAGEA10 MAGEA12 MAGEA8 MAGEB1 MAGEB16 MAGEB2 MAGEB4 MAGEC1 MAGEC2 MAGEC3 MAGED1 MAGED2 MAGEE1
MAGEF1 MAGEH1 MAGEL2 MAGI1 MAGI2 MAGI2-AS3 MAGI3 MAGIX MAGOH MAGOHB MAGT1 MAIP1 MAK MAK16 MAL MAL2 MALAT1 MALL MALSU1 MALT1 MAMDC2 MAMDC4 MAML1 MAML2 MAML3
MAMLD1 MAMSTR MAN1A1 MAN1A2 MAN1B1 MAN1C1 MAN2A1 MAN2A2 MAN2B1 MAN2B2 MAN2C1 MANBA MANBAL MANEA MANEAL MANF MANSC1 MANSC4 MAOA MAOB MAP10 MAP1A MAP1B MAP1LC3A MAP1LC3B
MAP1LC3B2 MAP1LC3C MAP1S MAP2 MAP2K1 MAP2K2 MAP2K3 MAP2K4 MAP2K5 MAP2K6 MAP2K7 MAP3K1 MAP3K10 MAP3K11 MAP3K12 MAP3K13 MAP3K14 MAP3K15 MAP3K21 MAP3K3 MAP3K4 MAP3K5 MAP3K6 MAP3K7 MAP3K7CL
MAP3K8 MAP3K9 MAP4 MAP4K1 MAP4K2 MAP4K3 MAP4K4 MAP4K5 MAP6 MAP6D1 MAP7 MAP7D1 MAP7D2 MAP9 MAPDA MAPK1 MAPK10 MAPK11 MAPK12 MAPK13 MAPK14 MAPK15 MAPK1IP1L MAPK3 MAPK4
MAPK6 MAPK7 MAPK8IP1 MAPK8IP2 MAPK8IP3 MAPK9 MAPKAP1 MAPKAPK5 MAPKAPK5-AS1 MAPKBP1 MAPRE1 MAPRE2 MAPRE3 MAPT MARCHF1 MARCHF10 MARCHF11 MARCHF2 MARCHF3 MARCHF4 MARCHF5 MARCHF6 MARCHF7 MARCHF8 MARCHF9
MARCKS MARCKSL1 MARF1 MARK1 MARK2 MARK2P9 MARK3 MARK4 MARS1 MARS2 MARVELD1 MARVELD2 MARVELD3 MAS1 MASP1 MASP2 MAST1 MAST2 MAST3 MAST4 MASTL MAT1A MAT2A MAT2B MATCAP1

Gene set: RBBP5
retinoblastoma binding protein 5. This gene encodes a ubiquitously expressed nuclear protein which belongs to a highly conserved subfamily of WD-repeat proteins. The encoded protein binds directly to retinoblastoma protein, which regulates cell proliferation. It interacts preferentially with the underphosphorylated retinoblastoma protein via the E1A-binding pocket B. Three alternatively spliced transcript variants that encode different protein isoforms have been described for this gene. [provided by RefSeq, Jul 2010] (NCBI Entrez Gene Database, 5929)
Link: http://www.ncbi.nlm.nih.gov/gene/5929
